oocyte/zygote/embryo maturation arrest 20
Homo sapiens, GenCC gene-disease validity submissions

Identifier: MONDO:0957278

Genes (1):
- MOS (MOS proto-oncogene, serine/threonine kinase): limited (unknown, Labcorp Genetics (formerly Invitae)) PMID:34779126 PMID:34997960; strong (autosomal recessive, PanelApp Australia) PMID:34779126 PMID:34997960
